# elc-1

Organism: Caenorhabditis elegans
Source: WormEnrichr library PPI Hubs BioGRID 2018
Set type: interaction partners of the named gene

Genes (12):
vhl-1, elb-1, fem-1, lrr-1, tra-1, zyg-11, fem-2, cul-2, fem-3, zer-1, ebax-1, CUL2
